Organism: Xenopus tropicalis
Source: Gene Ontology annotations
Aspect: biological process
Evidence codes: IEA electronic annotation

Genes annotated directly (2):
- shh (sonic hedgehog): acts upstream of or within, IEA
- dhh (desert hedgehog): acts upstream of or within, IEA

GO term: intein-mediated protein splicing
The removal of an internal amino acid sequence (an intein) from a protein during protein maturation; the excision of inteins is precise and the N- and C-terminal exteins are joined by a normal peptide bond. Protein splicing involves 4 nucleophilic displacements by the 3 conserved splice junction residues.
Identifier: GO:0016539
Parent terms: is a protein splicing
